# ATP binding cassette subfamily C (ABCC)

Organism: Homo sapiens
Source: HGNC gene groups

References: PMID:8894702.

Members (13):
- ABCC1 (ATP binding cassette subfamily C member 1 (ABCC1 blood group))
- ABCC10 (ATP binding cassette subfamily C member 10)
- ABCC11 (ATP binding cassette subfamily C member 11)
- ABCC12 (ATP binding cassette subfamily C member 12)
- ABCC13 (ATP binding cassette subfamily C member 13 (pseudogene))
- ABCC2 (ATP binding cassette subfamily C member 2)
- ABCC3 (ATP binding cassette subfamily C member 3)
- ABCC4 (ATP binding cassette subfamily C member 4 (PEL blood group))
- ABCC5 (ATP binding cassette subfamily C member 5)
- ABCC6 (ATP binding cassette subfamily C member 6)
- ABCC8 (ATP binding cassette subfamily C member 8)
- ABCC9 (ATP binding cassette subfamily C member 9)
- CFTR (CF transmembrane conductance regulator)

Identifier: HGNC group 807
Parent terms: subgroup of ATP binding cassette transporters (ABC)
